Organism: Saccharomyces cerevisiae
Source: YeastEnrichr library GO Biological Process 2018
Set type: genes annotated to a Gene Ontology biological process

Genes (11):
- MNS1 (mannosyl-oligosaccharide 1,2-alpha-mannosidase)
- KRE2 (alpha-1,2-mannosyltransferase KRE2)
- KTR3 (mannosyltransferase KTR3)
- OCH1 (initiation-specific alpha-1,6-mannosyltransferase)
- PNG1 (peptide-N4-(N-acetyl-beta-glucosaminyl)asparagine amidase)
- ROT2 (glucan 1,3-alpha-glucosidase ROT2)
- GTB1 (Gtb1p)
- MNL2 (putative mannosidase MNL2)
- RAD23 (Rad23p)
- HOC1 (alpha-1,6-mannosyltransferase)
- MNN1 (alpha-1,3-mannosyltransferase MNN1)

Gene set: glycoprotein metabolic process (GO:0009100)
